STAC2 (Homo sapiens): relations recorded in MSigDB transcription factor motif sets

STAC2 has its expression controlled by AHR; ESR1; ESRRA; GATA1; HOXA4; LEF1; LHX3; MAF; MAZ; MTF1; NR1H3; NR1H4; NR6A1; PBX1; POU1F1; POU2F1; POU3F2; RORA; RXRB; SF1; SP1; SPZ1; TFCP2; VSX1.